Organism: Homo sapiens
Source: Harmonizome dataset CTD Gene-Chemical Interactions
Set type: chemical
Association: gene-chemical associations by manual literature curation
Measurement: association by literature curation

Genes (7):
- NAT2 (N-acetyltransferase 2)
- TP53 (tumor protein p53)
- SULT1A2 (sulfotransferase family 1A member 2)
- SULT1A1 (sulfotransferase family 1A member 1)
- HRAS (HRas proto-oncogene, GTPase)
- SULT1A3 (sulfotransferase family 1A member 3)
- SULT1C2 (sulfotransferase family 1C member 2)

Gene list: N-hydroxy-4-aminobiphenyl
A N-substituted amine that is 4-aminobiphenyl substituted by a hydroxy group at the nitrogen atom. (Chemical Entities of Biological Interest Ontology, CHEBI_16580)
Link: http://ctdbase.org/detail.go?type=chem&acc=C014593
